US10092575, Example 141
Homo sapiens, Probes & Drugs

Targets (10):
- KCNH2 (potassium voltage-gated channel subfamily H member 2): biochemical pActivity 5.57
- PDE10A (phosphodiesterase 10A): biochemical pActivity 6.16
- PDE11A (phosphodiesterase 11A): cellular pActivity 6.55
- PDE1A (phosphodiesterase 1A): biochemical pActivity 7.58
- PDE1B (phosphodiesterase 1B): biochemical pActivity 7.58
- PDE1C (phosphodiesterase 1C): biochemical pActivity 7.58
- PDE2A (phosphodiesterase 2A): biochemical pActivity 5.1
- PDE4D (phosphodiesterase 4D): biochemical pActivity 5.03
- PDE5A (phosphodiesterase 5A): cellular pActivity 6.58
- PDE8A (phosphodiesterase 8A): cellular pActivity 5.08
